microRNA set: Mullerian duct regression (GO:0001880)
Species: Homo sapiens
Database: miEAA, GO Annotations indirect mature

microRNAs (18):
- hsa-miR-1289
- hsa-miR-3178
- hsa-miR-3180
- hsa-miR-3180-3p
- hsa-miR-3196
- hsa-miR-335-5p
- hsa-miR-4433a-3p
- hsa-miR-4442
- hsa-miR-4487
- hsa-miR-4508
- hsa-miR-4722-5p
- hsa-miR-4731-5p
- hsa-miR-486-3p
- hsa-miR-5090
- hsa-miR-6721-5p
- hsa-miR-6727-5p
- hsa-miR-6775-5p
- hsa-miR-6816-5p
